Organism: Mus musculus
Source: Mouse Genome Informatics, Mammalian Phenotype annotations of single-gene genotypes

Genes whose perturbation gives this phenotype (2):
- Cep55 (centrosomal protein 55): Cep55<em1.1Hyli>/Cep55<em1.1Hyli> PMID:33475699
- Kif19a (kinesin family member 19A): Kif19a<tm1Noh>/Kif19a<tm1Noh> PMID:23168168

Phenotype: increased brain ependyma motile cilium length
increased length of the tiny, motile hair-like projections from the epithelial cells that line the ventricles in the brain, which beat in concert to move cerebrospinal fluid
Identifier: MP:0030965
Synonyms: enlongated brain ependyma motile cilia; enlongated brain ependyma motile cilium; increased brain ependyma motile cilia length; increased brain ventricle motile cilia length; increased brain ventricle motile cilium length
Parent terms: is a abnormal brain ependyma motile cilium morphology
